# PMC2912833__F3

Organism: Homo sapiens
Source: Harmonizome dataset PFOCR Pathway Figure Associations 2024
Set type: pathway
Association: protein-pathway associations extracted from figures in published literature
Measurement: association by literature curation

Generation of a biological network of genes of the most significant Canonical Pathways for the EF·CIF (Il10-/- vs (Pathway Figure Optical Character Recognition, )

Genes (13):
ALDH2, HLA-DMB, CYP2C9, HMGCS2, ACADVL, MFNG, HLA-DOA, IRF1, FABP4, MAPK13, HLA-DMA, PPARA, FABP3

Study: PMC2912833
Link: https://pfocr.wikipathways.org/figures/PMC2912833__F3.html
